Phenotype: chemical compound accumulation: decreased (UDP-N-acetyl-alpha-D-glucosamine)
Species: Saccharomyces cerevisiae S288C
Database: Saccharomyces Genome Database phenotype annotations
Parent terms: is a chemical compound accumulation: decreased

Genes whose perturbation gives this phenotype (2):
- NGK1 (hexokinase): null, classical genetics, GlcNAc (0.5%), significant reduction in the levels of UDP-GlcNAc, especially after day 3, when cells are grown in t PMID:38622055
- ISR1 (putative protein kinase ISR1): overexpression, classical genetics, GlcNAc (0.5%), significant reduction in the levels of UDP-GlcNAc when cells are grown in the presence of GlcNAc; re PMID:38622055
